Organism: Mus musculus
Source: Gene Ontology annotations
Aspect: biological process
Evidence codes: IMP mutant phenotype

Genes annotated directly (1):
- Nr1h2 (nuclear receptor subfamily 1, group H, member 2): involved in, IMP PMID:18806227

GO term: positive regulation of secretion of lysosomal enzymes
Any process that increases the rate, frequency or extent of secretion of lysosomal enzymes, the controlled release of lysosomal enzymes by a cell.
Identifier: GO:0090340
Parent terms: is a positive regulation of protein secretion; is a regulation of secretion of lysosomal enzymes
Regulates: positively regulates secretion of lysosomal enzymes
